Organism: Homo sapiens
Source: GTRD 20.06 (part 1 of 4)
Method: at least one ChIP-seq meta-cluster of the factor in the promoter, -1000 to +100 bp from the transcription start site

Bound genes (11231):
7SK, A2M, AAAS, AADACP1, AAK1, AANAT, AARS1, AARS2, AASDHPPT, AATF, ABAT, ABCA10, ABCA11P, ABCA17P, ABCA2, ABCA3, ABCA5, ABCA7, ABCA8, ABCA9-AS1, ABCB1, ABCB10, ABCB11, ABCB5, ABCB6,
ABCB9, ABCC1, ABCC10, ABCC4, ABCC8, ABCC9, ABCD3, ABCE1, ABCF1, ABCF2, ABCG1, ABHD14A, ABHD14A-ACY1, ABHD14B, ABHD16A, ABHD16B, ABHD3, ABI3BP, ABLIM3, ABT1, AC000058.1, AC000123.1, AC002456.1, AC002470.1, AC002480.4,
AC002511.1, AC002553.2, AC003101.2, AC003102.1, AC003659.1, AC003991.1, AC003992.1, AC004023.1, AC004052.1, AC004147.1, AC004156.1, AC004232.1, AC004233.3, AC004477.2, AC004492.1, AC004771.3, AC004803.1, AC004839.2, AC004888.1, AC004943.1, AC004944.1, AC004946.1, AC005070.3, AC005072.1, AC005104.1,
AC005154.3, AC005197.1, AC005225.3, AC005288.1, AC005342.1, AC005381.1, AC005391.1, AC005410.2, AC005482.1, AC005537.1, AC005544.1, AC005549.1, AC005614.1, AC005674.2, AC005703.1, AC005759.1, AC005779.2, AC005785.1, AC005899.8, AC005920.1, AC005944.1, AC006041.1, AC006055.1, AC006058.1, AC006076.1,
AC006116.5, AC006116.6, AC006213.2, AC006299.1, AC006369.2, AC006435.1, AC006460.1, AC006487.2, AC006504.7, AC006511.4, AC006547.2, AC006547.3, AC006960.2, AC006974.1, AC007001.1, AC007029.1, AC007249.1, AC007250.1, AC007292.2, AC007314.1, AC007342.1, AC007390.2, AC007485.1, AC007608.2, AC007620.2,
AC007637.1, AC007638.1, AC007663.3, AC007671.1, AC007688.3, AC007938.2, AC007996.1, AC008011.2, AC008067.1, AC008115.4, AC008154.2, AC008443.3, AC008443.4, AC008517.1, AC008669.1, AC008741.1, AC008743.1, AC008764.5, AC008764.6, AC008780.1, AC008805.2, AC008840.1, AC008870.3, AC008877.1, AC008883.1,
AC008906.2, AC008957.3, AC009054.2, AC009086.2, AC009088.1, AC009090.1, AC009090.3, AC009093.4, AC009093.6, AC009118.3, AC009119.2, AC009133.4, AC009228.1, AC009365.4, AC009403.2, AC009464.1, AC009480.1, AC009509.4, AC009511.1, AC009570.1, AC009630.2, AC009812.1, AC009951.5, AC009961.1, AC010105.1,
AC010186.3, AC010327.5, AC010336.2, AC010336.6, AC010551.3, AC010632.1, AC010654.1, AC010680.5, AC010761.3, AC010761.4, AC010883.1, AC010913.1, AC011243.1, AC011451.1, AC011468.5, AC011474.3, AC011481.1, AC011491.3, AC011601.1, AC011815.1, AC011840.2, AC011840.4, AC011933.4, AC011998.3, AC012313.7,
AC012313.9, AC012358.1, AC012358.3, AC012464.2, AC012485.1, AC012508.1, AC012508.2, AC012615.2, AC012615.5, AC012676.3, AC013356.2, AC013394.1, AC013403.2, AC013509.1, AC015660.2, AC015795.1, AC015871.4, AC015923.1, AC016027.1, AC016394.2, AC016396.1, AC016526.4, AC016597.2, AC016687.2, AC016722.3,
AC016831.1, AC016907.2, AC017006.1, AC017015.2, AC018362.1, AC018511.1, AC018511.2, AC018766.1, AC018814.1, AC018926.1, AC018926.2, AC019080.4, AC019118.1, AC019185.2, AC019197.1, AC020594.1, AC020661.4, AC020743.3, AC020765.2, AC020891.2, AC020900.1, AC020910.5, AC020922.4, AC020978.6, AC021016.2,
AC021491.4, AC022447.2, AC022558.2, AC022706.1, AC022730.3, AC022784.3, AC022960.2, AC023051.1, AC023510.1, AC023632.5, AC024075.1, AC024267.5, AC024361.3, AC024475.1, AC024579.1, AC024610.2, AC024909.1, AC025244.2, AC025437.2, AC025465.4, AC026124.2, AC026202.3, AC026353.1, AC026462.4, AC026471.1,
AC027020.2, AC027031.2, AC027228.2, AC027288.1, AC027307.1, AC027343.1, AC027682.6, AC034102.3, AC034102.6, AC036222.1, AC040174.1, AC044849.1, AC051619.4, AC051619.8, AC055720.2, AC061961.1, AC062037.2, AC064805.1, AC064807.4, AC064871.2, AC067930.1, AC068196.1, AC068205.2, AC068295.1, AC068389.2,
AC068473.5, AC068620.2, AC068675.1, AC068768.1, AC068790.2, AC068792.1, AC069148.1, AC069213.1, AC072062.1, AC073046.1, AC073050.1, AC073071.1, AC073127.1, AC073263.1, AC073263.2, AC073283.2, AC073476.4, AC073575.1, AC073626.1, AC073912.1, AC073912.2, AC073957.1, AC074032.1, AC074050.2, AC074389.3,
AC078788.2, AC078789.1, AC078795.1, AC078846.1, AC078882.1, AC078962.1, AC079031.1, AC079305.1, AC079313.2, AC079349.1, AC079384.1, AC079447.1, AC079612.2, AC079949.1, AC079949.2, AC080013.5, AC083843.3, AC083880.1, AC084082.1, AC084211.1, AC084756.1, AC084882.1, AC087071.2, AC087190.2, AC087276.3,
AC087292.1, AC087311.2, AC087392.5, AC087477.5, AC087623.2, AC089998.1, AC090150.2, AC090164.2, AC090193.1, AC090506.1, AC090510.2, AC090527.1, AC090527.3, AC090739.1, AC090753.1, AC090844.2, AC090948.3, AC090971.5, AC091045.1, AC091167.5, AC091173.1, AC091182.2, AC091185.1, AC091212.1, AC091231.1,
AC091271.1, AC091564.3, AC091564.6, AC091614.1, AC091965.1, AC091987.1, AC092117.1, AC092143.2, AC092171.4, AC092376.2, AC092431.1, AC092652.2, AC092747.1, AC092755.1, AC092794.1, AC092954.1, AC093159.1, AC093248.1, AC093249.2, AC093277.1, AC093281.1, AC093297.1, AC093424.1, AC093484.2, AC093503.1,
AC093510.2, AC093512.1, AC093591.2, AC093599.1, AC093620.1, AC093677.2, AC093732.2, AC093763.1, AC093799.1, AC093838.1, AC093904.1, AC093916.1, AC094104.2, AC094105.1, AC096543.2, AC096745.2, AC096920.1, AC097347.1, AC097372.2, AC097501.1, AC097534.1, AC097634.2, AC098850.2, AC099329.1, AC099344.2,
AC099520.2, AC100774.1, AC100778.2, AC100778.3, AC100810.3, AC100821.2, AC100835.1, AC100871.2, AC103591.3, AC103691.1, AC103702.1, AC103853.2, AC103952.1, AC103996.2, AC104187.1, AC104316.2, AC104435.2, AC104463.1, AC104472.1, AC104564.2, AC104564.4, AC104623.1, AC104662.2, AC104758.5, AC104794.4,
AC105020.1, AC105137.2, AC105339.3, AC105935.1, AC106028.3, AC106729.1, AC106875.2, AC106900.1, AC107021.1, AC107241.1, AC107398.2, AC107905.1, AC107909.2, AC107926.1, AC108863.2, AC108865.2, AC109495.1, AC109992.2, AC110285.5, AC110769.2, AC112242.1, AC112503.1, AC112693.3, AC113143.1, AC113346.1,
AC114271.1, AC114501.3, AC114546.2, AC114956.1, AC114956.3, AC115102.1, AC115618.1, AC116025.2, AC116036.2, AC116158.2, AC116351.2, AC117386.2, AC117394.2, AC118653.1, AC118754.2, AC120042.2, AC121757.1, AC121761.2, AC124290.2, AC125257.2, AC125494.2, AC126178.1, AC127024.3, AC127496.5, AC130343.2,
AC131210.1, AC131971.1, AC132872.3, AC133794.1, AC134772.1, AC134775.1, AC135048.2, AC135048.3, AC135050.1, AC135050.5, AC135782.3, AC136469.1, AC137590.2, AC138028.3, AC138028.5, AC138761.2, AC140725.1, AC144836.1, AC145207.2, AC145207.6, AC145285.6, AC147067.1, AC211476.2, AC233992.3, AC243312.1,
AC243773.2, AC243960.3, AC244021.2, AC244517.1, AC245052.1, AC245427.1, AC245884.1, ACAA2, ACACA, ACACB, ACAD11, ACAD9, ACADM, ACADSB, ACAN, ACAP1, ACAP2, ACAT1, ACAT2, ACCSL, ACE, ACE2, ACE2-DT, ACER2, ACIN1,
ACLY, ACO2, ACOD1, ACOT13, ACOT7, ACOT8, ACP2, ACP3, ACRBP, ACRV1, ACSBG1, ACSF2, ACSF3, ACSL1, ACSL3, ACSM1, ACSM3, ACSS2, ACTB, ACTBP12, ACTG1P25, ACTL10, ACTL6B, ACTN2, ACTN3,
ACTR1B, ACTR3, ACTR3-AS1, ACTR6, ACTR8, ACVR1C, ACVRL1, ACYP2, ADAM10, ADAM15, ADAM17, ADAM22, ADAM29, ADAM3A, ADAM3B, ADAMTS12, ADAMTS14, ADAMTS18, ADAMTS6, ADAMTS7P4, ADAMTSL2, ADAMTSL4, ADAMTSL5, ADAP1, ADAR,
ADAT2, ADAT3, ADCK1, ADCY3, ADCY4, ADCY7, ADCY8, ADD1, ADD2, ADD3-AS1, ADGB, ADGRA2, ADGRA3, ADGRA3P1, ADGRE3, ADGRF5, ADGRG6, ADGRL1, ADGRL2, ADGRL3, ADGRV1, ADH1B, ADH5, ADH6, ADH7,
ADI1, ADIPOR2, ADISSP, ADK, ADNP, ADNP2, ADO, ADORA1, ADORA2B, ADPRH, ADSL, ADSS2, ADTRP, AEBP1, AF001548.2, AF001550.1, AF015720.1, AF067845.4, AF111167.1, AF111169.2, AF127577.3, AF129075.1, AF129075.2, AF213884.3, AF279873.3,
AF287957.1, AFDN, AFG1L, AFG2A, AFG2B, AFG3L1P, AGA, AGAP1, AGAP11, AGAP3, AGBL2, AGBL3, AGBL4, AGBL4-IT1, AGGF1, AGK, AGK-DT, AGO1, AGO2, AGO3, AGO4, AGPAT1, AGPAT2, AGPAT3, AGPAT5,
AGPS, AGPS-DT, AGRN, AGT, AGTRAP, AGXT2, AHCTF1, AHCYL1, AHCYL2, AHCYP2, AHDC1, AHI1, AHI1-DT, AHNAK, AHRR, AHSA1, AIF1, AIFM1, AIFM3, AIG1P1, AIMP2, AIRIM, AIRN, AJ003147.2, AJ239318.1,
AK2, AK4, AK5, AK7, AK9, AKAP1, AKAP1-DT, AKAP10, AKAP13, AKAP7, AKAP9, AKIRIN1, AKNA, AKR1B1, AKR1C2, AKR1C3, AKR1C7P, AKT1, AKT1S1, AKT2, AL020994.1, AL020996.1, AL020996.3, AL020997.2, AL021026.1,
AL021878.2, AL021937.4, AL023806.1, AL031056.2, AL031428.1, AL031432.1, AL031432.3, AL031674.1, AL031779.1, AL031985.3, AL032821.1, AL034349.1, AL034374.1, AL034428.1, AL035415.1, AL035420.2, AL049536.1, AL049597.2, AL049629.1, AL049833.2, AL049869.2, AL050327.1, AL050404.1, AL080276.2, AL080317.1,
AL109614.1, AL109811.2, AL109811.4, AL109914.1, AL109945.1, AL109976.1, AL117332.1, AL117336.1, AL117350.1, AL121759.1, AL121781.1, AL121809.2, AL121845.4, AL121895.2, AL121902.1, AL121910.1, AL121928.1, AL121944.1, AL121989.1, AL121992.3, AL132989.1, AL133215.3, AL133304.2, AL133320.2, AL133330.1,
AL133372.2, AL133410.2, AL133499.1, AL135790.1, AL135905.1, AL136114.1, AL136131.3, AL136295.2, AL136301.1, AL136376.1, AL137009.1, AL137802.1, AL138762.1, AL138767.3, AL138812.1, AL138831.2, AL138900.1, AL139099.1, AL139142.1, AL139240.1, AL139286.2, AL139424.1, AL139807.1, AL157392.3, AL157709.1,
AL157786.1, AL157831.2, AL157871.5, AL158042.1, AL158151.2, AL158825.2, AL158847.1, AL160163.1, AL161669.3, AL161729.1, AL161772.1, AL162258.2, AL162311.3, AL162384.1, AL162399.1, AL162408.1, AL162424.1, AL162595.2, AL162726.1, AL353771.1, AL353803.4, AL354893.2, AL354919.1, AL354919.2, AL355001.2,
AL355097.1, AL355310.1, AL355312.2, AL355314.2, AL355802.3, AL355990.2, AL355994.3, AL356019.1, AL356055.1, AL356441.1, AL356488.2, AL356966.1, AL357314.1, AL357514.1, AL357873.1, AL358472.4, AL358790.1, AL358933.1, AL359636.1, AL359710.1, AL359715.3, AL359921.1, AL360091.2, AL360091.3, AL360093.1,
AL360268.1, AL360270.3, AL365181.1, AL365205.3, AL365295.1, AL365318.1, AL365436.2, AL390037.1, AL390061.1, AL390728.5, AL391069.3, AL391095.3, AL391097.1, AL392046.1, AL442128.2, AL445228.1, AL445248.1, AL445430.2, AL445685.1, AL451042.1, AL451047.1, AL451140.1, AL451164.1, AL512791.1, AL513165.1,
AL513185.1, AL513327.1, AL513523.4, AL583859.1, AL589765.4, AL589765.5, AL589935.1, AL590705.1, AL590714.1, AL591167.1, AL591178.1, AL591504.1, AL591848.4, AL591895.1, AL592182.1, AL592295.4, AL592430.1, AL596223.2, AL603756.1, AL603832.1, AL603839.1, AL603839.2, AL603910.1, AL603962.1, AL606534.2,
AL645608.1, AL683813.1, AL691403.2, AL691426.1, AL691515.1, AL713866.1, AL731577.2, AL731684.1, AL732314.6, AL807752.3, ALB, ALDH16A1, ALDH1A2, ALDH1B1, ALDH1L1-AS2, ALDH4A1, ALDH5A1, ALDH6A1, ALDH7A1, ALDH8A1, ALDH9A1, ALDOA, ALG1, ALG10, ALG13,
ALG2, ALG3, ALG8, ALG9, ALKBH2, ALKBH4, ALKBH5, ALKBH7, ALOXE3, ALS2, AMACR, AMBRA1, AMD1, AMIGO2, AMN1, AMN1-AS1, AMOT, AMOTL1, AMPD2, AMPD3, AMPH, AMZ2, ANAPC1, ANAPC13, ANAPC15,
ANAPC16, ANAPC2, ANAPC7, ANG, ANGPTL1, ANGPTL6, ANK1, ANK2, ANK3, ANKEF1, ANKFN1, ANKHD1, ANKHD1-DT, ANKHD1-EIF4EBP3, ANKIB1, ANKLE1, ANKLE2, ANKMY1, ANKMY2, ANKRD10, ANKRD11, ANKRD13B, ANKRD13D, ANKRD17, ANKRD19P,
ANKRD28, ANKRD29, ANKRD31, ANKRD34A, ANKRD34C-AS1, ANKRD36B, ANKRD36C, ANKRD37, ANKRD40, ANKRD44, ANKRD53, ANKRD54, ANKRD55, ANKRD6, ANKRD63, ANKRD7, ANKRD9, ANKS3, ANKS6, ANLN, ANO2, ANO6, ANP32A, ANTXR1, ANTXR2,
ANTXRL, ANXA11, ANXA4, ANXA5, ANXA6, ANXA7, AOAH, AOC1, AOC3, AOX2P, AP000235.1, AP000347.2, AP000431.2, AP000692.2, AP000757.2, AP000786.1, AP000873.3, AP001011.1, AP001021.3, AP001107.2, AP001107.3, AP001178.1, AP001178.3, AP001189.3, AP001318.1,
AP001432.1, AP001434.1, AP001453.1, AP001469.3, AP001496.2, AP001619.1, AP001972.4, AP002414.5, AP002761.2, AP002856.3, AP003064.2, AP003068.3, AP003119.1, AP003168.2, AP003170.4, AP003354.1, AP003396.3, AP003469.3, AP003471.1, AP003555.1, AP003715.1, AP004609.1, AP005137.2, AP005262.2, AP005328.1,
AP005357.1, AP005436.1, AP005436.2, AP005482.2, AP006287.2, AP006545.2, AP006621.1, AP1B1, AP1G1, AP1G2, AP1M2, AP2A1, AP2A2, AP2M1, AP3B1, AP3B2, AP3M1, AP3S2, AP4E1, AP4M1, AP5S1, AP5Z1, APAF1, APBA2, APBA3,
APBB2, APBB3, APC, APC2, APCDD1, APH1A, APH1B, APIP, APLF, APLP2, APOA2, APOBEC2, APOBEC3B, APOBR, APOC1, APOC4, APOE, APOO, APOOL, APPBP2, APPL2, APRT, AQP10, AQP3, AQP4-AS1,
ARAP3, ARC, ARCN1, ARF5, ARFGAP2, ARFGEF1, ARFGEF1-DT, ARFGEF3, ARFIP1, ARFIP2, ARFRP1, ARG1, ARG2, ARHGAP1, ARHGAP10, ARHGAP12, ARHGAP15, ARHGAP17, ARHGAP18, ARHGAP20, ARHGAP21, ARHGAP22, ARHGAP23, ARHGAP24, ARHGAP25,
ARHGAP28, ARHGAP29, ARHGAP31-AS1, ARHGAP33, ARHGAP5, ARHGAP6, ARHGDIA, ARHGDIG, ARHGEF1, ARHGEF12, ARHGEF15, ARHGEF16, ARHGEF17, ARHGEF19, ARHGEF2, ARHGEF2-AS2, ARHGEF25, ARHGEF28, ARHGEF33, ARHGEF37, ARHGEF4, ARHGEF40, ARHGEF6, ARID1A, ARID1B,
ARID3A, ARID4A, ARID4B, ARIH1, ARIH2, ARK2N, ARL1, ARL14EP-DT, ARL14EPL, ARL2, ARL2-SNX15, ARL4A, ARL5A, ARL5B, ARL5C, ARL6IP1, ARL8B, ARLN, ARLNC1, ARMC1, ARMC10, ARMC5, ARMC6, ARMC8, ARMCX6,
ARMH1, ARMH4, ARNT, ARNT2, ARPC1A, ARPC1B, ARPC3, ARPC4, ARPC4-TTLL3, ARPC5, ARPP21, ARRB2, ARRDC2, ARRDC3, ARRDC3-AS1, ARSI, ART1, ART5, ARTN, ASAH1, ASAH2, ASAP1, ASAP2, ASAP3, ASB14,
ASB15, ASB17, ASB8, ASCC1, ASCC2, ASCC3, ASCL5, ASF1A, ASIC3, ASMER1, ASNSD1, ASPA, ASPH, ASPM, ASPNAT, ASPSCR1, ASRGL1, ASS1, ASS1P13, ASXL1, ATAD2, ATAD2B, ATAD3A, ATAD3B, ATAD5,
ATCAY, ATE1, ATF1, ATF2, ATF3, ATF5, ATF6-DT, ATF6B, ATF7IP, ATF7IP2, ATG10, ATG101, ATG12, ATG13, ATG16L1, ATG16L2, ATG3, ATG4B, ATG4C, ATG4D, ATG5, ATG7, ATG9B, ATIC, ATL1,
ATL2, ATM, ATMIN, ATN1, ATOX1, ATP11B, ATP11C, ATP13A2, ATP13A3, ATP1A1, ATP1B1, ATP1B3, ATP2A2, ATP2A3, ATP2B1, ATP2B3, ATP2C1, ATP4A, ATP5F1A, ATP5F1B, ATP5F1D, ATP5MC1, ATP5MC2, ATP5MF, ATP5MF-PTCD1,
ATP5MFP2, ATP5MGP3, ATP5MJ, ATP5MK, ATP5PB, ATP5PD, ATP5PF, ATP5PFP4, ATP6V0A1, ATP6V0A2, ATP6V0D2, ATP6V0E1, ATP6V0E2, ATP6V0E2-AS1, ATP6V1B2, ATP6V1C1, ATP6V1D, ATP6V1FP1, ATP6V1H, ATP8A1, ATP8A2, ATP8B2, ATP8B3, ATP8B4, ATPAF1,
ATR, ATRN, ATRNL1, ATRX, ATXN10, ATXN2, ATXN2L, ATXN7, ATXN7L3, ATXN7L3B, AUNIP, AUP1, AURKA, AURKAIP1, AURKB, AXDND1, AZI2, AZIN1, AZIN2, AZU1, AZU1P1, B3GALNT2, B3GALT6, B3GALT9, B3GAT1-DT,
B3GNT4, B3GNT5, B3GNT7, B3GNT8, B3GNTL1P2, B4GALNT1, B4GALNT2, B4GALNT3, B4GALT1, B4GALT3, B4GALT5, B4GALT7, B4GAT1-DT, BABAM1, BACE1, BACH1-IT3, BAD, BAG1, BAG3, BAG5, BAG6, BAHCC1, BAHD1, BAIAP2, BAK1,
BANF1, BANP, BAP1, BARD1, BATF3, BAZ1A, BAZ1B, BAZ2A, BAZ2B, BAZ2B-AS1, BBC3, BBLN, BBOF1, BBOX1-AS1, BBS1, BBS12, BBS2, BBS4, BBS5, BBS7, BBS9, BBX, BCAN-AS2, BCAP29, BCAR1,
BCAR3, BCCIP, BCDIN3D, BCDIN3D-AS1, BCKDK, BCL10, BCL2L11, BCL2L12, BCL2L13, BCL2L2, BCL2L2-PABPN1, BCL3, BCL6, BCL6B, BCL7B, BCL7C, BCL9, BCL9L, BCO2, BCORL1, BCR, BCRP8, BCS1L, BDH1, BDNF,
BDNF-AS, BDP1, BEND3, BEND4, BEST2, BET1L, BFAR, BFSP1, BHLHE22, BHMT2, BICD2, BICDL1, BICRAL, BID, BIN1, BIRC2, BIRC5, BIRC6, BIRC6-AS2, BISPR, BLCAP, BLM, BLOC1S1, BLOC1S3, BLOC1S6,
BLTP1, BLTP3A, BLVRA, BMAL1, BMAL2, BMI1, BMP1, BMP2, BMPR1A, BMPR2, BMS1, BMS1P1, BMS1P3, BNIP2, BNIP3L, BNIP3P24, BNIP3P47, BOLA2P3, BOLA3, BOP1, BORCS5, BORCS7, BPHL, BPTF, BRAF,
BRAT1, BRCA1, BRCA2, BRCC3, BRD1, BRD10, BRD4, BRD7, BRD8, BRD9, BRD9P1, BRF1, BRF2, BRINP2, BRME1, BRMS1, BRPF1, BRSK1, BRWD1, BRWD3, BSCL2, BSG, BST1, BST2, BTBD10,
BTBD19, BTBD3, BTD, BTF3, BTF3L4, BTG1, BTG3, BTN2A2, BTN2A3P, BTN3A2, BTNL2, BTNL8, BTNL9, BUB1, BUD13, BUD13-DT, BUD23, BUD31, BX119904.2, BX284668.6, BX322234.2, BX539320.1, BYSL, BZW2, C10orf143,
C10orf55, C10orf71, C10orf90, C11orf58, C11orf65, C11orf71, C11orf96, C11orf97, C12orf42-AS1, C12orf57, C12orf75, C12orf76, C14orf119, C15orf61, C16orf86, C16orf95, C16orf95-DT, C17orf113, C17orf114, C17orf58, C17orf75, C18orf32, C18orf54, C19orf12, C19orf25,
C19orf38, C19orf47, C19orf48P, C19orf73, C19orf81, C1D, C1orf105, C1orf116, C1orf122, C1orf167, C1orf174, C1orf185, C1orf226, C1orf35, C1orf50, C1orf53, C1orf54, C1orf74, C1QTNF2, C1QTNF3, C1QTNF6, C1RL, C1S, C2, C21orf58,
C22orf39, C2CD2L, C2CD3, C2CD4D, C2CD5, C2orf15, C2orf69, C2orf76, C2orf92, C3, C3orf62, C3orf86P, C5, C5orf22, C5orf24, C5orf34, C5orf63, C6, C6orf141, C6orf163, C7orf25, C8orf44, C8orf58, C8orf76, C9,
C9orf40, C9orf78, CA1, CA5BP1, CAB39, CABLES1, CABP2, CACNA1A, CACNA1D, CACNA1G, CACNA1H, CACNA2D1, CACNB3, CACNB4, CACTIN, CACUL1, CACYBP, CAD, CADM1, CADM3, CADPS, CALB1, CALCB, CALCOCO1, CALCOCO2,
CALD1, CALHM6, CALM1, CALM2, CALM3, CALML6, CALR, CALU, CAMK1D, CAMK2G, CAMK2N1, CAMKK2, CAMKMT, CAMSAP2, CAMTA1, CAMTA2, CAP2, CAPG, CAPN1, CAPN1-AS1, CAPN11, CAPN12, CAPN15, CAPN2, CAPN7,
CAPRIN1, CAPRIN2, CAPS2, CAPZA1, CARD14, CARD16, CARD8, CARHSP1, CARHSP1-DT, CARMIL1, CARTPT, CASC11, CASC2, CASC3, CASD1, CASP14, CASP2, CASP6, CASP7, CASP8, CASP8AP2, CASP9, CAST, CASTOR1, CAT,
CATSPERZ, CAVIN4, CBFA2T2, CBFA2T3, CBFB, CBL, CBLB, CBLN3, CBR1, CBR4, CBX1, CBX2, CBX3, CBX5, CBX6, CBX8, CC2D1A, CC2D1B, CC2D2A, CC2D2B, CCAR1, CCAR2, CCAT2, CCDC117, CCDC127,
CCDC13, CCDC137, CCDC14, CCDC141, CCDC142, CCDC146, CCDC148, CCDC15, CCDC157, CCDC158, CCDC159, CCDC162P, CCDC167, CCDC171, CCDC179, CCDC180, CCDC183-AS1, CCDC194, CCDC22, CCDC27, CCDC28A, CCDC30, CCDC43, CCDC47, CCDC50,
CCDC51, CCDC59, CCDC6, CCDC66, CCDC68, CCDC7, CCDC74BP1, CCDC8, CCDC81, CCDC82, CCDC83, CCDC85B, CCDC87, CCDC88A, CCDC88B, CCDC9, CCDC90B, CCDC91, CCHCR1, CCL23, CCL24, CCL28, CCL3L3, CCL5-AS1, CCM2,
CCM2L, CCN1, CCNB1, CCNB1IP1, CCND3, CCND3P2, CCNDBP1, CCNE1, CCNE2, CCNG2, CCNI, CCNL1, CCNL2, CCNT2, CCNYL1, CCPG1, CCR5AS, CCR7, CCR8, CCRL2, CCS, CCSAP, CCSER1, CCSER2, CCT3,
CCT4, CCT5P1, CCT6B, CCT6P1, CCT8, CCZ1B, CD101, CD151, CD164, CD1A, CD22, CD226, CD24, CD274, CD2AP, CD2BP2, CD33, CD34, CD36, CD44, CD55, CD58, CD59, CD69, CD82,
CD83, CD99L2, CDAN1, CDC123, CDC14A, CDC14B, CDC20, CDC20-DT, CDC25B, CDC25C, CDC27, CDC34, CDC37L1, CDC42BPA, CDC42BPG, CDC42EP3, CDC42EP4, CDC42P1, CDC42SE1, CDC45, CDC6, CDC7, CDCA2, CDCA3, CDCA8,
CDCP2, CDH1, CDH13-AS2, CDH18, CDH3, CDH5, CDH6, CDH9, CDHR1, CDHR2, CDHR3, CDIN1, CDIPT, CDIPTOSP, CDK1, CDK10, CDK12, CDK13, CDK14, CDK15, CDK16, CDK18, CDK19, CDK2, CDK2AP1,
CDK5RAP1, CDK5RAP2, CDK5RAP3P1, CDK7, CDK8, CDK9, CDKN1B, CDKN1C, CDON, CDPF1, CDR2, CEACAM19, CEACAM21, CEBPG, CEBPZ, CEDORA, CELA2B, CELF1, CEMIP2, CENATAC, CEND1, CENPBD1P, CENPE, CENPF, CENPN,
CENPO, CENPP, CENPQ, CENPS, CENPS-CORT, CENPT, CENPUP2, CENPV, CENPX, CEP104, CEP112, CEP120, CEP152, CEP170, CEP19, CEP20, CEP250, CEP350, CEP41, CEP57, CEP57L1, CEP63, CEP72, CEP78, CEP83,
CEP85L, CEP95, CEPT1, CERCAM, CERS2, CERS5, CES1, CES4A, CFAP107, CFAP144, CFAP161, CFAP184-OT1, CFAP20, CFAP20DC-AS1, CFAP210, CFAP221, CFAP251, CFAP263, CFAP298-TCP10L, CFAP299, CFAP36, CFAP418, CFAP44-AS1, CFAP47, CFAP68,
CFAP69, CFAP70, CFAP74, CFAP92, CFAP97, CFAP97D1, CFAP97P1, CFB, CFH, CFHR5, CFLAR, CFLAR-AS1, CFTR, CGGBP1, CGRRF1, CHCHD1, CHCHD2, CHCHD4, CHCHD5, CHD1, CHD2, CHD4, CHD5, CHD7, CHD8,
CHD9, CHEK1, CHEK2, CHERP, CHFR, CHI3L2, CHIAP2, CHIC2, CHKB-DT, CHL1, CHL1-AS1, CHLSN, CHM, CHMP1B, CHMP3, CHMP6, CHMP7, CHN1, CHN2, CHP1, CHPF, CHRM1-AS1, CHRM3-AS1, CHRNA7, CHST10,
CHST12, CHST14, CHST2, CHST9, CHSY1, CHURC1, CHURC1-FNTB, CIAO3, CIAPIN1, CIBAR1, CIBAR2, CIC, CIMAP1C, CIMIP6, CIP2A, CIR1P3, CIRBP, CIRSR, CISD2, CISD3, CISTR, CIZ1, CKAP2, CKAP2-DT, CKAP2L,
CKAP5, CKB, CKS1B, CKS2, CLASP1, CLASP2, CLASRP, CLBA1, CLCN2, CLCN3, CLCN7, CLDN11, CLDN12, CLDN14, CLDN20, CLDN23, CLDN24, CLDN4, CLDN6, CLDN8, CLEC11A, CLEC18B, CLEC2D, CLEC4F, CLEC4OP,
CLGN, CLHC1, CLIC2, CLIC3, CLIP2, CLK2, CLK3, CLMB, CLN3, CLN5, CLN6, CLN8, CLN8-AS1, CLNS1A, CLNS1AP1, CLOCK, CLPP, CLPTM1, CLPX, CLSTN3, CLTC, CLTCL1, CLUL1, CLVS1, CLYBL-AS2,
CMC1, CMC2, CMIP, CMTM1, CMTM4, CMTM6, CMTR1, CMTR2, CMYA5, CNBD2, CNEP1R1, CNEP1R1P1, CNGA1, CNGA3, CNIH2, CNIH3, CNKSR3, CNN2, CNNM2, CNNM3, CNOT1, CNOT10, CNOT11, CNOT12, CNOT2,
CNOT4, CNOT4P1, CNOT6, CNOT6L, CNOT7, CNOT8, CNOT9, CNP, CNPPD1, CNPY4, CNTD1, CNTN1, CNTN2, CNTN4, CNTNAP1, CNTNAP2, CNTRL, COA1, COA3, COA6, COA6-AS1, COA7, COA8, COASY, COBLL1,
COCH, COG2, COG3, COG4, COG5, COG7, COG8, COL11A2, COL14A1, COL16A1, COL18A1-AS2, COL19A1, COL20A1, COL23A1, COL24A1, COL28A1, COL2A1, COL3A1, COL4A2, COL4A3, COL6A2, COL7A1, COL9A2, COL9A3, COLEC10,
COLEC11, COLGALT1, COLQ, COMMD1, COMMD10, COMMD4, COMMD7, COMMD9, COPB1, COPG1, COPG2, COPS2, COPS3P1, COPS4, COPS5, COPS6, COPS7A, COPS8P3, COPZ1, COQ10A, COQ10B, COQ4, COQ5, COQ6, COQ7-DT,
COQ8A, COQ8B, COQ9, CORO1C, CORO6, CORO7, COX11, COX14, COX15, COX19, COX20, COX4I1, COX5B, COX6A1, COX6B2, COX6C, COX6CP13, COX7A2, COX7A2L, COX7B, COX8CP1, COXFA4, CP, CPA1, CPA5,
CPAMD8, CPAP, CPB1, CPE, CPEB1, CPEB1-AS1, CPEB3, CPEB4, CPED1, CPLANE2, CPM, CPNE3, CPNE4, CPNE9, CPOX, CPQ, CPS1, CPSF2, CPSF3, CPSF4, CPSF6, CPSF6P1, CPSF7, CPT1A, CPT2,
CPTP, CR559946.2, CRABP2, CRACD, CRACR2B, CRADD, CRAMP1, CRB1, CRBN, CRCP, CREB1, CREB3L1, CREB3L4, CREBRF, CREM, CRIP2, CRIP3, CRIPT, CRIPTO, CRISP1, CRK, CRLF1, CROCC, CROCC2, CROCCP2,
CRTAM, CRTAP, CRY2, CRYAB, CRYBA1, CRYBA2, CRYBG1, CRYBG2, CRYM, CRYZL1, CSAD, CSAG4, CSDE1, CSGALNACT2-DT, CSKMT, CSMD2, CSN1S1, CSNK1A1, CSNK1E, CSNK1G2, CSNK1G2-AS1, CSNK2A1, CSNK2A2IP, CSNK2B, CSPP1,
CSRNP1, CSRP1, CSRP3, CSTA, CSTB, CSTF1, CSTF2T, CTAGE1, CTBP1, CTBP1-DT, CTBP2, CTCF, CTCFL, CTDP1, CTDP1-DT, CTDSP2, CTDSPL, CTDSPL2, CTF1, CTHRC1, CTIF, CTNNA1, CTNNA1-AS1, CTNNA2, CTNNA3,
CTNNB1, CTNNBL1, CTNND1, CTNS, CTPS1, CTR9, CTSB, CTSBP1, CTSC, CTSD, CTSK, CTSO, CTSS, CTSV, CTSZ, CTTN, CTTNBP2, CTXN1, CTXN2, CUBN, CUBNP2, CUEDC1, CUL2, CUL3, CUL4A,
CUL4B, CUL7, CUTA, CUTC, CUX1, CWC25, CWC27, CWF19L1, CX3CR1, CXCL11, CXCL13, CXCL16, CXCL3, CXCL9, CXCR6, CXorf58, CXXC1, CYB561, CYB561A3, CYB5B, CYB5D1, CYBA, CYBC1, CYBRD1, CYC1,
CYCSP23, CYLD, CYP19A1, CYP1B1-AS1, CYP20A1, CYP24A1, CYP26A1, CYP27A1, CYP27B1, CYP2B7P, CYP2C61P, CYP2C9, CYP2E1, CYP2R1, CYP39A1, CYP3A4, CYP3A5, CYP3A7, CYP4A44P, CYP4F11, CYP4F2, CYP4F26P, CYP4V2, CYP4Z1, CYP51A1,
CYREN, CYRIB, CYTH1, CYTH2, CZIB, CZIB-DT, DAAM1, DAB1, DAB2, DAB2IP, DAD1, DAGLB, DALRD3, DAO, DAP, DAP3, DAPK2, DAPK3, DAPP1, DARS1, DBF4, DBF4B, DBI, DBIL5P, DBN1,
DBNDD2, DBNL, DCAF1, DCAF10, DCAF12, DCAF16, DCAF17, DCAF4L2, DCAF6, DCAF7, DCAF8, DCAKD, DCBLD2, DCC, DCDC2, DCDC2B, DCK, DCLRE1C, DCN, DCP1B, DCP2, DCPH1, DCPS, DCTD, DCTN1,
DCTN3, DCTN4, DCTN6, DCTN6-DT, DCTPP1, DCUN1D1, DCUN1D2, DCUN1D5, DCXR, DCXR-DT, DDA1, DDAH2, DDB1, DDB2, DDC, DDHD2, DDIT3, DDIT4, DDOST, DDTP1, DDX1, DDX10, DDX11-AS1, DDX17, DDX18P1,
DDX19A, DDX21, DDX23, DDX25, DDX27, DDX31, DDX39A, DDX4, DDX41, DDX42, DDX46, DDX47, DDX5, DDX50, DDX51, DDX52, DDX54, DDX55, DDX56, DDX59, DDX60, DEAF1, DECR1, DECR2, DEDD2,
DEFA8P, DEGS1, DEK, DELE1, DELEC1, DEMA1, DENND10, DENND1A, DENND2A, DENND2B, DENND2C, DENND2D, DENND3, DENND3-AS1, DENND4A, DENND4B, DENND4C, DENND5B, DENND5B-AS1, DENND6A, DENND6A-DT, DENR, DEPDC1, DEPDC1B, DEPDC4,
DEPDC5, DES, DESI1, DESI2, DET1, DEUP1, DFFA, DGAT2, DGCR2, DGCR5, DGCR6L, DGCR8, DGKA, DGKB, DGKI, DGLUCY, DHCR7, DHFR, DHFR2, DHH, DHODH, DHRS11, DHRS12, DHRS13, DHRS2,
DHRS7B, DHRS9, DHTKD1, DHX15, DHX29, DHX30, DHX35, DHX37, DHX57, DHX9, DIAPH1, DIDO1, DIMT1, DIO1, DIP2A, DIP2B, DIS3L, DIS3L-AS1, DIS3L2, DISC1, DIXDC1, DKFZP434A062, DKK3, DKKL1, DLC1,
DLD, DLEU1-AS1, DLG1, DLG1-AS1, DLG2, DLGAP1, DLGAP1-AS6, DLGAP2-AS1, DLGAP3, DLGAP4, DLGAP5, DLK2, DLL1, DLST, DLX1, DLX5, DMAC2, DMAP1, DMC1, DMGDH, DMRTA2, DNA2, DNAAF1, DNAAF10, DNAAF11,
DNAAF19, DNAAF3, DNAH11, DNAH14, DNAH5, DNAI1, DNAI4, DNAJA1P2, DNAJA1P4, DNAJA3, DNAJB1, DNAJB11, DNAJB13, DNAJB14, DNAJB2, DNAJB4, DNAJB9, DNAJC1, DNAJC13, DNAJC14, DNAJC16, DNAJC2, DNAJC21, DNAJC27-AS1, DNAJC28,
DNAJC5, DNAJC6, DNAJC7, DNAJC8, DNAL1, DNASE1, DNASE1L2, DNASE1L3, DNHD1, DNLZ, DNM1, DNM1L, DNM1P47, DNM2, DNM3, DNMBP, DNMT1, DNPEP, DNPEP-AS1, DNPH1, DNTTIP1, DNTTIP2, DOCK4, DOCK6, DOCK7,
DOCK8, DOCK8-AS1, DOCK9, DOK1, DOK3, DOK4, DOLK, DOLPP1, DONSON, DOP1A, DOP1B, DORIP1, DOT1L, DPEP1, DPH3, DPH5-DT, DPH6-DT, DPM1, DPP10, DPP3, DPP4, DPP7, DPP8, DPP9, DPP9-AS1,
DPPA3P12, DPPA5, DPY19L2P1, DPY19L3, DPY19L4, DPY30, DPYD-AS1, DPYD-AS2, DPYSL5, DQX1, DRAM1, DRAM2, DRC10, DRC12, DRC4, DRG1P2, DRGX, DROSHA, DSC2, DSCAML1, DSCR4, DSCR8, DSCR9, DSE, DSG1-AS1,
DSN1, DST, DSTN, DSTYK, DTD1, DTL, DTNA, DTWD1, DTX1, DTX3L, DUS1L, DUS2, DUS3L, DUS4L, DUSP10, DUSP11, DUSP13B, DUSP16, DUSP19, DUSP2, DUSP22, DUSP28, DUSP29, DUSP3, DUSP7,
DUSP9, DUT, DUX4L47, DVL1, DVL2, DXO, DYDC1, DYNAP, DYNC1H1, DYNC1I2, DYNC1LI2, DYNC1LI2-DT, DYNC2H1, DYNC2I1, DYNC2I2, DYNC2LI1, DYNLL2-DT, DYNLRB1, DYNLT2B, DYNLT5, DYRK1A, DYRK2, DYRK4, DZIP1, DZIP1L,
E2F3, E2F4, E2F5, E2F8, EAF1, EAF2, EARS2, EBAG9, EBF1, EBF2, ECD, ECE1, ECE2, ECH1, ECHDC1, ECI1, ECI2, ECI2-DT, ECSIT, ECT2, EDC4, EDIL3, EEA1, EED, EEF1A1P10,
EEF1A1P28, EEF1A1P45, EEF1AKMT3, EEF1B2P3, EEF1D, EEF1DP5, EEF1E1, EEF1G, EEFSEC, EEIG1, EEIG2, EFCAB10, EFCAB11, EFCAB12, EFCAB13, EFCAB14, EFCAB9, EFEMP2, EFHB, EFHC1, EFHD1, EFL1, EFNA1, EFNA3, EFR3A,
EFTUD2, EGFLAM-AS1, EGFLAM-AS4, EGLN1, EGLN2, EGLN3, EHBP1, EHD1, EHD2, EHHADH, EHMT1, EHMT2, EI24, EIF1, EIF1AD, EIF1AX, EIF1B, EIF2AK4, EIF2B1, EIF2B3, EIF2D, EIF2S1, EIF2S2, EIF2S3, EIF2S3B,
EIF3A, EIF3B, EIF3F, EIF3G, EIF3IP1, EIF3J, EIF3L, EIF4A2, EIF4BP8, EIF4E, EIF4E2, EIF4EBP1, EIF4EBP2, EIF4ENIF1, EIF4G1, EIF4G2, EIF4G3, EIF4H, EIF5A2, EIF5B, ELAC2, ELAPOR1, ELAPOR2, ELAVL1, ELAVL4,
ELF1, ELF4, ELFN1-AS1, ELK1, ELK3, ELK4, ELL, ELL2, ELL3, ELMO1, ELMO2, ELOA-AS1, ELOB, ELOC, ELOVL2-AS1, ELOVL5, ELP1, ELP2, ELP4, ELP6, EMC1, EMC1-AS1, EMC10, EMC7, EME2,
EMG1, EMG1-1, EMID1, EML1, EML2, EML3, EML4-AS1, EMP2, EMP3, EMSY, EMSY-DT, EMX1, ENAM, ENDOU, ENDOV, ENG, ENHO, ENKD1, ENO1, ENOX2, ENPEP, ENPP3, ENPP4, ENSA, ENSG00000004866,
ENSG00000105793, ENSG00000105889, ENSG00000111780, ENSG00000111850, ENSG00000115239, ENSG00000116957, ENSG00000119812, ENSG00000120709, ENSG00000124224, ENSG00000131982, ENSG00000132204, ENSG00000133961, ENSG00000137843, ENSG00000139323, ENSG00000140650, ENSG00000145979, ENSG00000148362, ENSG00000150732, ENSG00000151611, ENSG00000156273, ENSG00000158169, ENSG00000159216, ENSG00000163156, ENSG00000164053, ENSG00000166848,
ENSG00000168746, ENSG00000168852, ENSG00000170919, ENSG00000171714, ENSG00000174715, ENSG00000174840, ENSG00000176124, ENSG00000176183, ENSG00000176222, ENSG00000176700, ENSG00000176912, ENSG00000176933, ENSG00000177173, ENSG00000177418, ENSG00000178458, ENSG00000178636, ENSG00000178882, ENSG00000179460, ENSG00000180150, ENSG00000180385, ENSG00000181135, ENSG00000181222, ENSG00000181355, ENSG00000181705, ENSG00000182621,
ENSG00000182625, ENSG00000182722, ENSG00000183674, ENSG00000183688, ENSG00000183929, ENSG00000184220, ENSG00000184414, ENSG00000185390, ENSG00000186047, ENSG00000186184, ENSG00000186301, ENSG00000187534, ENSG00000187695, ENSG00000188223, ENSG00000188280, ENSG00000188365, ENSG00000188460, ENSG00000188850, ENSG00000196295, ENSG00000196741, ENSG00000196933, ENSG00000197099, ENSG00000197182, ENSG00000197536, ENSG00000197815,
ENSG00000197912, ENSG00000197943, ENSG00000198106, ENSG00000198211, ENSG00000198618, ENSG00000198788, ENSG00000198948, ENSG00000200243, ENSG00000200475, ENSG00000200649, ENSG00000200708, ENSG00000201428, ENSG00000201628, ENSG00000201715, ENSG00000202344, ENSG00000202360, ENSG00000203395, ENSG00000203414, ENSG00000203498, ENSG00000203709, ENSG00000203761, ENSG00000203804, ENSG00000204071, ENSG00000204188, ENSG00000204422

Factor: NUP98 (nucleoporin 98 and 96 precursor)
